# Ataxia with vitamin E deficiency

Organism: Homo sapiens
Source: Enrichr library Rare Diseases AutoRIF Gene Lists
Set type: genes associated with a disease
Resource: https://amp.pharm.mssm.edu/geneshot/

Genes (19):
VIT, TG, PLTP, APTX, CACNA1A, ABCA1, PRKN, SYNE1, PIP, SETX, SPTBN2, KY, CYP7A1, TTPA, SEC14L2, GAA, TRIO, SCARB1, APOE
